Organism: Homo sapiens
Source: Harmonizome dataset CTD Gene-Chemical Interactions
Set type: chemical
Association: gene-chemical associations by manual literature curation
Measurement: association by literature curation

Genes (72):
ABCB1, ABCC6, ACO1, AKT1, APP, BAX, BCL2, BIRC5, CACNA1E, CACNA1G, CACNA1H, CACNA1I, CASP3, CASP7, CASP9, CASR, CAT, CCL2, CD80, CD86, CDC20, CXCL1, CXCL10, CXCL2, EHMT2,
EPAS1, F2, GSR, H2AC20, H2BC26, H3-4, HDAC8, HIF1A, HLA-DRB4, HMOX1, HSPA5, ICAM1, IGF1, IGF2, IL1B, IL5, IL6, INSR, IRS4, KDM3A, KEAP1, KIT, MAPK1, MAPK3, MDM4,
MMP2, MMP9, MT2A, MTF1, NDRG1, NGF, NOS3, PDGFB, PRNP, SCO1, SFTPB, SLC11A2, SLC8A1, SP1, SPRY2, SRC, STAT1, TNF, TP53, UBE2A, UBE2E1, VEGFA

Gene list: Nickel
Chemical element (nickel group element atom) with atomic number 28. (Chemical Entities of Biological Interest Ontology, CHEBI_28112)
Link: http://ctdbase.org/detail.go?type=chem&acc=D009532
